Disease: proximal symphalangism
Species: Rattus norvegicus
Database: Rat Genome Database disease ontology annotations
Description: A syndrome that is characterized by ankylosis of the proximal interphalangeal joints, carpal and tarsal bone fusion, and conductive deafness.
Identifier: DOID:0050788
Synonyms: Cushing's symphalangism; Cushing symphalangism; hereditary absence of proximal interphalangeal joints; hereditary absence of the proximal interphalangeal joints; Strasburger-Hawkins-Eldridge-Hargrave-McKusick syndrome; Strasburger-Hawkins-Eldridge syndrome
Parent terms: is a autosomal dominant disease; is a bone disease; is a syndrome; is a arthropathy
Child terms with annotated genes: proximal symphalangism 1 (1); proximal symphalangism 2 (1)
Evidence codes: ISO sequence orthology

Genes annotated directly (1):
- Nog (noggin): ISO from CTD; ISO PMID:10080184; ISO PMID:11846737; 1 more

Further genes annotated to more specific terms (1):
- Gdf5 (growth differentiation factor 5)
